Compounds and their targets, Probes & Drugs
Organism: Homo sapiens

PD083107: PLK4 (biochemical pActivity 9.05)
PD082220: PLK4 (biochemical pActivity 9.09)
PD134665: PLK4 (biochemical pActivity 9.1)
PLK4-IN-4: PLK4 (biochemical pActivity 9.15); PAK4 (biochemical pActivity 6.64)
PD084346: PLK4 (biochemical pActivity 9.32)
PD084276: PLK4 (biochemical pActivity 9.35)
PD083293: PLK4 (biochemical pActivity 9.49)
RP-1664: PLK4 (inhibitor; biochemical pActivity 8.52; cellular pActivity 7.7)
CZS-241: PLK4 (inhibitor; biochemical pActivity 8.59); NTRK1 (inhibitor; biochemical pActivity 5.56)
Centrinone B: PLK4 (inhibitor; biochemical pActivity 9.23; cellular pActivity 7.21)
PLK4-IN-25: PLK4 (inhibitor; cellular pActivity 7.14)
Lysyl hydroxylase 2-IN-1: PLOD3 (cellular pActivity 5.57); PLOD2 (cellular pActivity 6.52); PLOD1 (cellular pActivity 5.64)
PD095781: PMA1 (biochemical pActivity 5.35)
SC-5003: PMI (biochemical pActivity 6.3)
KNI-10742: PMII (biochemical pActivity 10.0)
KNI-10743: PMII (biochemical pActivity 10.0)
WAY-271684: PMII (biochemical pActivity 4.62); MAPK10 (biochemical pActivity 5.58)
PD007073: PMII (biochemical pActivity 5.54)
PD219010: PMII (biochemical pActivity 5.78); CTSD (biochemical pActivity 6.0)
KNI-272: PMII (biochemical pActivity 6.0); POL (biochemical pActivity 8.66)
KNI-10260: PMII (biochemical pActivity 6.11)
KNI-10094: PMII (biochemical pActivity 6.32)
PS-662477: PMII (biochemical pActivity 6.66); CTSD (biochemical pActivity 5.62)
KNI-10092: PMII (biochemical pActivity 6.82)
KNI-10079: PMII (biochemical pActivity 6.84)
KNI-10113: PMII (biochemical pActivity 6.88)
KNI-10106: PMII (biochemical pActivity 6.9)
KNI-10369: PMII (biochemical pActivity 6.95)
KNI-10081: PMII (biochemical pActivity 7.26)
KNI-10095: PMII (biochemical pActivity 7.26)
KNI-10080: PMII (biochemical pActivity 7.38)
KNI-10074: PMII (biochemical pActivity 7.41)
KNI-10255: PMII (biochemical pActivity 7.42)
KNI-227: PMII (biochemical pActivity 7.44)
KNI-10539: PMII (biochemical pActivity 7.52)
KNI-10087: PMII (biochemical pActivity 7.54)
KNI-10088: PMII (biochemical pActivity 7.55)
KNI-10541: PMII (biochemical pActivity 7.58)
KNI-10256: PMII (biochemical pActivity 7.6)
KNI-10283: PMII (biochemical pActivity 7.6)
